Organism: Rattus norvegicus
Source: Rat Genome Database disease ontology annotations
Evidence codes: ISO sequence orthology

Genes annotated directly (106):
- Adamts3 (ADAM metallopeptidase with thrombospondin type 1, motif 3): ISO from ClinVar PMID:30450763
- Ankh (ANKH inorganic pyrophosphate transport regulator): ISO from ClinVar PMID:25741868
- Apc (APC regulator of WNT signaling pathway): ISO from ClinVar PMID:17963004
- Arfgef1 (ARF guanine nucleotide exchange factor 1): ISO from ClinVar PMID:25741868
- Arid1b (AT-rich interaction domain 1B): ISO from ClinVar PMID:25741868
- Arid5b (AT-rich interaction domain 5B): ISO from ClinVar PMID:25741868
- Ash1l (ASH1 like histone lysine methyltransferase): ISO from ClinVar PMID:25741868
- Asxl1 (ASXL transcriptional regulator 1): ISO from ClinVar PMID:16412590
- Asxl3 (ASXL transcriptional regulator 3): ISO from ClinVar PMID:25741868
- Atp7a (ATPase copper transporting alpha): ISO from ClinVar PMID:18414213
- C2cd3 (C2 domain containing 3 centriole elongation regulator): ISO from ClinVar PMID:25741868
- Cask (calcium/calmodulin dependent serine protein kinase): ISO from ClinVar PMID:18414213
- Cc2d1a (coiled-coil and C2 domain containing 1A): ISO from ClinVar PMID:25741868
- Cc2d2a (coiled-coil and C2 domain containing 2A): ISO from ClinVar PMID:16199547
- Ccdc174 (coiled-coil domain containing 174): ISO from ClinVar PMID:25741868
- Cdk13 (cyclin-dependent kinase 13): ISO from ClinVar PMID:25741868
- Chd7 (chromodomain helicase DNA binding protein 7): ISO from ClinVar PMID:18505430
- Clpb (ClpB family mitochondrial disaggregase): ISO from ClinVar PMID:16199547
- Col2a1 (collagen type II alpha 1 chain): ISO from ClinVar PMID:20179744
- Commd8 (COMM domain containing 8): ISO from ClinVar PMID:25741868
- Crebbp (CREB binding lysine acetyltransferase): ISO from ClinVar PMID:18414213
- Ctcf (CCCTC-binding factor): ISO from ClinVar PMID:25741868
- Ctsk (cathepsin K): ISO from ClinVar PMID:10074491
- Ctu2 (cytosolic thiouridylase subunit 2): ISO from ClinVar PMID:25741868
- Cul4b (cullin 4B): ISO from ClinVar PMID:17236139
- Cyp11b2 (cytochrome P450, family 11, subfamily b, polypeptide 2): ISO from ClinVar PMID:23940125
- Ecel1 (endothelin converting enzyme-like 1): ISO from ClinVar PMID:25741868
- Eftud2 (elongation factor Tu GTP binding domain containing 2): ISO from ClinVar PMID:25741868
- Ep300 (EP300 lysine acetyltransferase): ISO from ClinVar PMID:25741868
- Epg5 (ectopic P-granules 5 autophagy tethering factor): ISO from ClinVar PMID:25741868
- Fbn1 (fibrillin 1): ISO from ClinVar PMID:17657824
- Fgd1 (FYVE, RhoGEF and PH domain containing 1): ISO from ClinVar PMID:25741868
- Fgfr1 (Fibroblast growth factor receptor 1): ISO from ClinVar PMID:10861678
- Flnb (filamin B): ISO from ClinVar PMID:16752402
- Frmpd4 (FERM and PDZ domain containing 4): ISO from ClinVar PMID:25741868
- Fryl (FRY like transcription coactivator): ISO from ClinVar PMID:25741868
- Gnao1 (G protein subunit alpha o1): ISO from ClinVar PMID:25741868
- Hnrnpu (heterogeneous nuclear ribonucleoprotein U): ISO from ClinVar PMID:25741868
- Huwe1 (HECT, UBA and WWE domain containing E3 ubiquitin protein ligase 1): ISO from ClinVar PMID:25741868
- Ift54 (intraflagellar transport 54): ISO from ClinVar PMID:25741868
- Kcnk9 (potassium two pore domain channel subfamily K member 9): ISO from ClinVar PMID:25326635
- Kdm3b (lysine demethylase 3B): ISO from ClinVar PMID:25741868
- Kif11 (kinesin family member 11): ISO from ClinVar PMID:25741868
- Kmt2d (lysine methyltransferase 2D): ISO from ClinVar PMID:20711175
- Lbr (lamin B receptor): ISO from ClinVar PMID:25741868
- Leo1 (LEO1 component of Paf1/RNA polymerase II complex): ISO from ClinVar PMID:25741868
- Magel2 (MAGE family member L2): ISO from ClinVar PMID:25473036
- Map3k7 (mitogen activated protein kinase kinase kinase 7): ISO from ClinVar PMID:25741868
- Mbtps2 (membrane-bound transcription factor peptidase, site 2): ISO from ClinVar PMID:25741868
- Mycn (MYCN proto-oncogene, bHLH transcription factor): ISO from ClinVar PMID:15821734
- Myo7a (myosin VIIA): ISO from ClinVar PMID:17361009
- Nalcn (sodium leak channel, non-selective): ISO from ClinVar PMID:25741868
- Nbas (NBAS subunit of NRZ tethering complex): ISO from ClinVar PMID:25741868
- Nexmif (neurite extension and migration factor): ISO from ClinVar PMID:28492532
- Npc1 (NPC intracellular cholesterol transporter 1): ISO from ClinVar PMID:28492532
- Nsd1 (nuclear receptor binding SET domain protein 1): ISO from ClinVar PMID:12464997
- Nsd2 (nuclear receptor binding SET domain protein 2): ISO from ClinVar PMID:23823660
- Nudt2 (nudix hydrolase 2): ISO from ClinVar PMID:25741868
- Phip (PHIP subunit of CUL4-Ring ligase complex): ISO from ClinVar PMID:25741868
- Polg (DNA polymerase gamma, catalytic subunit): ISO from ClinVar PMID:11555352
- Ppp2r1a (protein phosphatase 2 scaffold subunit A alpha): ISO from ClinVar PMID:25741868
- Pqbp1 (polyglutamine binding protein 1): ISO from ClinVar PMID:21267006
- Prmt9 (protein arginine methyltransferase 9): ISO from ClinVar PMID:25741868
- Prrx1 (paired related homeobox 1): ISO from CTD PMID:23444262
- Ptpn11 (protein tyrosine phosphatase, non-receptor type 11): ISO from ClinVar PMID:24033266
- Pura (purine rich element binding protein A): ISO from ClinVar PMID:25741868
- Raf1 (Raf-1 proto-oncogene, serine/threonine kinase): ISO from ClinVar PMID:17603482
- Rbbp5 (RB binding protein 5, histone lysine methyltransferase complex subunit): ISO from ClinVar PMID:25741868
- Rsf1 (remodeling and spacing factor 1): ISO from ClinVar PMID:25741868
- Scn2a (sodium voltage-gated channel alpha subunit 2): ISO from ClinVar PMID:23934111
- Setd5 (SET domain containing 5): ISO from ClinVar PMID:25741868
- Sf3b4 (splicing factor 3B subunit 4): ISO from ClinVar PMID:22541558
- Shox1 (SHOX homeobox 1): ISO from ClinVar PMID:21681106
- Sin3a (SIN3 transcription regulator family member A): ISO from ClinVar PMID:25741868
- Ski (Ski proto-oncogene): ISO from ClinVar PMID:23023332
- Slc25a46 (solute carrier family 25, member 46): ISO from ClinVar PMID:25741868
- Slc2a1 (solute carrier family 2 member 1): ISO from ClinVar PMID:21555602
- Slc2a10 (solute carrier family 2 member 10): ISO from ClinVar PMID:16550171
- Smarca4 (SWI/SNF related BAF chromatin remodeling complex subunit ATPase 4): ISO from ClinVar PMID:25741868
- Smc1a (structural maintenance of chromosomes 1A): ISO from ClinVar PMID:17273969
- Smpd4 (sphingomyelin phosphodiesterase 4): ISO from ClinVar PMID:25741868
- Sos1 (SOS Ras/Rac guanine nucleotide exchange factor 1): ISO from ClinVar PMID:16267129
- Sox11 (SRY-box transcription factor 11): ISO from ClinVar PMID:25741868
- Spop (speckle type BTB/POZ protein): ISO from ClinVar PMID:25741868
- Surf1 (SURF1, cytochrome c oxidase assembly factor): ISO from ClinVar PMID:28492532
- Tanc2 (tetratricopeptide repeat, ankyrin repeat and coiled-coil containing 2): ISO from ClinVar PMID:25741868
- Tcf20 (transcription factor 20): ISO from ClinVar PMID:25741868
- Tcof1 (treacle ribosome biogenesis factor 1): ISO from ClinVar PMID:25741868
- Tmem208 (transmembrane protein 208): ISO from ClinVar PMID:25741868
- Tp63 (tumor protein p63): ISO from ClinVar PMID:17224651
- Tpm3 (tropomyosin 3): ISO from ClinVar PMID:25741868
- Trio (trio Rho guanine nucleotide exchange factor): ISO from ClinVar PMID:25741868
- Trmu (tRNA mitochondrial 2-thiouridylase): ISO from ClinVar PMID:19732863
- Tsc1 (TSC complex subunit 1): ISO from ClinVar PMID:25741868
- Tsc2 (TSC complex subunit 2): ISO from ClinVar PMID:18792920
- Tspear (thrombospondin-type laminin G domain and EAR repeats): ISO from ClinVar PMID:24033266
- Tuba1a (tubulin, alpha 1A): ISO from ClinVar PMID:20466733
- Unc80 (unc-80 subunit of NALCN channel complex): ISO from ClinVar PMID:28492532
- Utp20 (UTP20 small subunit processome component): ISO from ClinVar PMID:25741868
- Vps13b (vacuolar protein sorting 13 homolog B): ISO from ClinVar PMID:15141358
- Wbp11 (WW domain binding protein 11): ISO from ClinVar PMID:25741868
- Wdr35 (WD repeat domain 35): ISO from ClinVar PMID:25741868
- Wnk3 (WNK lysine deficient protein kinase 3): ISO from ClinVar PMID:25741868
- Wnt1 (Wnt family member 1): ISO from ClinVar PMID:25741868
- Zfp292 (zinc finger protein 292): ISO from ClinVar PMID:25741868
- Zmiz1 (zinc finger, MIZ-type containing 1): ISO from ClinVar PMID:25741868

Genes annotated directly: ISO from ClinVar (14):
- Actb (actin, beta)
- Ankrd11 (ankyrin repeat domain 11)
- Baz2b (bromodomain adjacent to zinc finger domain, 2B)
- Bcl11b (BCL11 transcription factor B)
- Cacna1a (calcium voltage-gated channel subunit alpha1 A)
- Col1a1 (collagen type I alpha 1 chain)
- Ddx3x (DEAD-box helicase 3, X-linked)
- Erf (Ets2 repressor factor)
- Fat4 (FAT atypical cadherin 4)
- Iqgap1 (IQ motif containing GTPase activating protein 1)
- Kif21a (kinesin family member 21A)
- Kmt2c (lysine methyltransferase 2C)
- Pafah1b1 (platelet-activating factor acetylhydrolase 1b, regulatory subunit 1)
- Pnkp (polynucleotide kinase 3'-phosphatase)

Further genes annotated to more specific terms (1):
- Fgfr2 (fibroblast growth factor receptor 2)

Disease: Retrognathia
A physical misalignment of the upper (maxilla) and lower (mandibular) jaw bones in which either or both recede relative to the frontal plane of the forehead.
Identifier: DOID:9001031
Synonyms: Mandibular Retroposition; Mandibular Retropositions; Mandibular Retrusion; Mandibular Retrusions; Maxillary Retroposition; Maxillary Retropositions
Parent terms: is a Jaw Abnormalities; is a Mandibular Diseases
Child terms with annotated genes: Scaphocephaly, Maxillary Retrusion, and Impaired Intellectual Development (1)
